WM1799 SKIN TenPx08
Homo sapiens, Enrichr library CCLE Proteomics 2020

Set type: proteins with high abundance in a cell line or tissue by mass spectrometry
Resource: https://portals.broadinstitute.org/ccle

Genes (261):
TBC1D5, DMTN, ALDH1A2, DEAF1, SLC16A6, MZT1, EHBP1, SPPL2A, NUCKS1, SSH2, DAAM2, CRYZL1, SYNM, TBC1D10A, GRAP2, APOOL, CNTNAP3B, CPQ, SPRED1, NFATC3, PIR, MESD, APC, RNLS, SERPINE2,
FLT4, MLXIP, AP3S2, CYGB, SH3PXD2A, PACSIN2, QDPR, LMF2, GALK2, SNAPC1, CRYAB, PLCB1, APOB, FBXW5, RHOQ, SHMT1, ASTE1, SPART, SASH1, ANKH, COPZ2, HMCN1, HSPB6, INPP5F, CNP,
DSTYK, IL37, IDI1, CCDC138, WDR81, PLSCR4, PLXND1, GSN, CALU, SNPH, APOBEC3C, CCDC88B, WARS1, GYG2, ITGA4, SCARB2, ST13, LOXL4, TIGD5, AP1S2, NNT, ITIH5, SLC24A5, PRKG2, SYNGR1,
RNASE1, TSPAN3, MIS12, FYB1, GMPPB, C10orf71, FER1L4, IFFO1, EZHIP, RAB40C, SNCA, ANKS1B, EIF1AY, AKAP12, SOS2, PTAR1, PRKCQ, PRLR, BAALC, FAH, MTFR2, CACNB3, DPH6, SERPINF1, ARHGAP42,
S100A1, FES, SLC4A8, SRGAP2, ST3GAL6, EML6, KLHL27, GLB1L, SNAI2, TUBAL3, LAMA1, TRIM63, BCHE, CC2D1B, MIB2, GIT1, KHDRBS3, MYO10, STXBP6, SGCD, CHL1, MLANA, CHPF, MLX, MRAS,
GAS7, S100B, MICAL3, PLEKHM3, FNTB, SLC25A23, TP53BP2, R3HDM2, IL1R1, RB1, AKT3, NF1, ARPIN, PATL1, BIRC7, PITPNA, YWHAH, CA8, PRKCD, NEMP2, TRIM9, TMTC2, PDGFA, SEMA3F, HDAC10,
ALDH1A3, RASA3, GPX1, EIF2AK4, FHIP2B, ATM, CEP170, NDFIP2, DMXL2, GLIPR1, STARD13, IL1R2, RIMS1, FRY, PRRX2, CRYL1, ANXA5, SDC3, EOMES, BPIFB2, MPZ, MYH8, HAL, SYT11, MAPK1,
DIP2C, BTBD1, SERINC5, UBE2W, SLC45A2, GAS2L3, LOXL3, HAGHL, WDFY2, RNF168, TPT1, SNTB1, TUBB2B, ABCA13, XYLT1, FBXO4, NPRL2, SYDE1, UGT3A2, SDCBP, OCA2, SNX1, SPPL3, MYH10, KLC1,
TWF2, CHKB, TTC21A, ALDH1A1, SSH1, HPS1, CERT1, CD63, TYR, FABP7, SLC37A3, ARID5A, INTS11, ITPK1, CMBL, ARNT2, NAA30, PRAME, ANKS1A, DCT, EGLN1, TMEM39B, FOLH1, NQO1, RAB38,
MOSPD2, LYST, TRIOBP, ATG2B, COL14A1, CMTM7, MAPKBP1, MYH6, SOWAHD, NOL4L, SUFU, LIPH, P2RX7, SPG21, MTSS1, PEPD, F7, UBL3, COL19A1, MON1A, SORBS1, PMEL, RPGRIP1L, GPR143, ARHGEF11,
ATXN10, SMIM19, USP53, VAT1, PCYT2, LPAR1, MFSD12, MYL9, CLASP1, RUNX1T1, PLEKHO2
